PFOCR Pathway Figure Associations 2024
Organism: Homo sapiens
Source: Harmonizome
Sets of genes/proteins extracted from pathway figures in research publications using optical character recognition, updated for 2024

## PMC3177043__F2
Different pathways of myostatin signalling (Pathway Figure Optical Character Recognition, )
Genes: CCND1, GSK3B, IGF1, MTOR

## PMC3133224__F9
Molecular interplay between FBXL2, its substrate CCTA, and CaM controls phosphatidylcholine (PC) synthesis (Pathway Figure Optical Character Recognition, )
Genes: FBXL2, SKP1, UBC

## PMC3201973__F9
Toll-like Receptor 3 Regulates Neural Stem Cell Proliferation by Modulating the Sonic Hedgehog Pathway (Pathway Figure Optical Character Recognition, )
Genes: FAS, GLI2, PTCH1, SHH, SMO, TLR3

## PMC3219404__F1
Putative involvement of the receptor for advanced glycation endproducts (RAGE) during infection (Pathway Figure Optical Character Recognition, )
Genes: HMGB1, ICAM1, S100A12, VCAM1

## PMC3048839__F10
Schematic representation of IH-induced increase in adrenal medullary NPY by activation of reactive oxygen species (ROS) signaling pathway (Pathway Figure Optical Character Recognition, )
Genes: CPE, CTSL, PAM

## PMC3192911__F2
Therapeutic tol-DC in organ allotransplantationTol DC can be either recipient- or donor-derived (in the case of living-donor transplantation) (Pathway Figure Optical Character Recognition, )
Genes: APC, FASLG, FOXP3, HLA-G

## PMC2918459__F1
Biosynthetic pathway of ω3 and ω6 polyunsaturated fatty acids (PUFAs) (Pathway Figure Optical Character Recognition, )
Genes: MT-CO1, MT-CO2, ELOVL2, FADS1, FADS2, FAS

## PMC2735600__F7
Contribution of Rho to canonical Wnt3A signaling (Pathway Figure Optical Character Recognition, )
Genes: APC, GSK3B, LRP5, LRP6, RHOA, WNT3A

## PMC2933229__F3
The Proneural Molecular Signature Is Enriched in Oligodendrogliomas and Predicts Improved Survival among Diffuse Gliomas (Pathway Figure Optical Character Recognition, )
Genes: ATF3, MYC, OLIG2

## PMC2897958__F4
Regulation of Lipid and Glucose Metabolism by Phosphatidylcholine Transfer Protein (Pathway Figure Optical Character Recognition, )
Genes: CPT2, TG, UCP1

## PMC3185489__F1
Diagram connecting the insulin pathway and fatty acid (FA) biosynthesis (Pathway Figure Optical Character Recognition, )
Genes: FAS, IRS1, LPA, MTOR, SCD

## PMC10573925__F1
Effect of sclerostin on the Wnt/Beta-catenin pathway (Pathway Figure Optical Character Recognition, )
Genes: APC, CTNNB1, LRP5, LRP6

## PMC2777484__F1
Folate-mediated 1-carbon metabolism (Pathway Figure Optical Character Recognition, )
Genes: DHFR, SHMT1, TYMS

## PMC3077378__F7
Multifaceted Intervention by the Hsp90 Inhibitor Ganetespib (STA-9090) in Cancer Cells with Activated JAK/STAT Signaling (Pathway Figure Optical Character Recognition, )
Genes: EGFR, FLT3, GALE, JAK2

## PMC3092676__F4
Emerging molecular functions of RASSF8 (Pathway Figure Optical Character Recognition, )
Genes: CDH1, CSK, CTNNB1, RASSF8, SRC

## PMC3081180__F7
The participation of MCP-1, TNFA, MMP-9, E-cadherin, and Beta-catenin in macrophage fusion (Pathway Figure Optical Character Recognition, )
Genes: CCR2, CDH1, IL4R, MMP9, TNF

## PMC2856448__F1
Opposing influences on Foxo cellular localization and transcriptional activity (Pathway Figure Optical Character Recognition, )
Genes: MST1, OGT, PDK1, PRMT1, PTEN, SIRT1

## PMC3230808__F7
Regulation of CYP1A1 by capsaicin in Hepa-1c1c7 cells (Pathway Figure Optical Character Recognition, )
Genes: AHR, ARNT, CPZ, CYP1A1, EBP, TRPV1

## PMC3060778__F4
Comparative and demographic analysis of orangutan genomes (Pathway Figure Optical Character Recognition, )
Genes: A4GALT, B4GALT6, GAL3ST1, HEXB, NEU3, ST8SIA6

## PMC2756045__F4
LKB1-AMPK pathway: metabolism and growth control in tumor suppression (Pathway Figure Optical Character Recognition, )
Genes: APC, CDC42, CTNNB1, MAP2

## PMC3081520__F4
Autophagy in cigarette smoke-induced chronic obstructive pulmonary disease (Pathway Figure Optical Character Recognition, )
Genes: ATG12, ATG14, ATG5, ATG7, FADD

## PMC2945462__F1
Complement cascade is comprised of the Classical, Alternative, and Mannose Binding Lectin pathways (Pathway Figure Optical Character Recognition, )
Genes: C1S, C2, C4A, C6, C7, CS

## PMC3242363__F5
The mechanism of late PC (Pathway Figure Optical Character Recognition, )
Genes: JAK1, JAK2, LCK, SRC, STAT1, STAT3

## PMC2921074__F1
Modulating immune function and controlling inflammation (Pathway Figure Optical Character Recognition, )
Genes: HMGB1, JAK2, STAT3, TNF

## PMC2776679__F7
Egr-1 and Hipk2 are required for the TrkA to p75NTR switch that occurs downstream of IGF1-R (Pathway Figure Optical Character Recognition, )
Genes: EGR1, HIPK2, IGF1, IGF1R, IRS2, PTEN

## PMC2732569__F2
The role of PTEN-induced kinase 1 in mitochondrial dysfunction and dynamics (Pathway Figure Optical Character Recognition, )
Genes: AFM, FIS1, OPA1, PINK1

## PMC2779044__F4
Model describing the regulation of protein synthesis by AMPK, Ca++ and Akt -signaling pathways (Pathway Figure Optical Character Recognition, )
Genes: EEF2, EEF2K, EIF4E, RHEB, TSC1, TSC2

## PMC2901795__F1
Left: the EGFR pathway; Right: inhibition of the EGFR pathway by the EGFR monoclonal antibodies (Pathway Figure Optical Character Recognition, )
Genes: EGF, EGFR, KRAS, TGFA

## PMC3069071__F7
Hedgehog Inhibition Promotes a Switch from Type II to Type I Cell Death Receptor Signaling in Cancer Cells (Pathway Figure Optical Character Recognition, )
Genes: BAX, BID, SMO, XIAP

## PMC2909379__F3
Hox Genes and Regional Patterning of the Vertebrate Body Plan. (Pathway Figure Optical Character Recognition, )
Genes: CDX2, HOXB8, HOXC13

